Gene list: protein phosphorylation (GO:0006468)
Species: Saccharomyces cerevisiae
Database: YeastEnrichr library GO Biological Process 2018
Set type: genes annotated to a Gene Ontology biological process

Genes (66):
KIN4 TFB4 RTK1 DUN1 TFB5 SSN3 MCK1 RIM11 DBF20 TFB2 CBK1 FUS3 SAT4 GIN4 FMP48 PTK2 FRK1 YAK1 KNS1 PKP2 SMK1 TOS3 SGV1 RCK2 PKP1
KSP1 RCK1 HAL5 PKH1 PHO85 HOG1 SNF1 AKL1 VPS15 GAL83 BUD32 CLA4 SCH9 SWE1 PKH2 CMK1 CMK2 CAK1 TFB3 PKH3 MEC1 SAK1 KIN28 TFB1 PTK1
ARK1 KDX1 RIO1 BCK1 RIM15 CDC28 MPS1 SKY1 ATG1 SNF4 SPS1 NNK1 MOB1 YPL150W SSK22 CDC15
